# MOXONIDINE

Organism: Homo sapiens
Source: DSigDB
Evidence: ChEMBL activity

Targets (1):
- ADRA2A (adrenoceptor alpha 2A)
